GO term: motor neuron migration
Species: Mus musculus
Database: Gene Ontology annotations
Description: The orderly movement of a motor neuron from one site to another. A motor neuron is an efferent neuron that passes from the central nervous system or a ganglion toward or to a muscle and conducts an impulse that causes movement.
Identifier: GO:0097475
Parent terms: is a neuron migration
Child terms with annotated genes: spinal cord motor neuron migration (4)
Aspect: biological process
Evidence codes: IMP mutant phenotype

Genes annotated directly (2):
- Nrp1 (neuropilin 1): involved in, IMP PMID:26503042
- Vegfa (vascular endothelial growth factor A): involved in, IMP PMID:26503042

Further genes annotated to more specific terms (4):
- Olig3 (oligodendrocyte transcription factor 3)
- Dab1 (disabled 1)
- Lhx1 (LIM homeobox protein 1)
- Reln (reelin)
